Organism: Pseudomonas aeruginosa PAO1
Source: Gene Ontology annotations
Aspect: biological process
Evidence codes: IDA direct assay

Genes annotated directly (1):
- PA4499 (transcriptional regulator): involved in, IDA PMID:18667554

GO term: negative regulation of dipeptide transport
Any process that stops, prevents or reduces the frequency, rate or extent of dipeptide transport.
Identifier: GO:2000879
Parent terms: is a regulation of dipeptide transport; is a negative regulation of oligopeptide transport
Regulates: negatively regulates dipeptide transport
